# increased leukocyte cell number

Organism: Mus musculus (genes given as human orthologs)
Source: Harmonizome dataset MPO Gene-Phenotype Associations
Set type: phenotype
Association: gene-phenotype associations from phenotyping studies of knockout mice
Measurement: association by various assays depending on phenotype

Genes (681):
ABCB1, ABCG1, ABL1, ABRAXAS2, ACE, ACKR4, ACSL3, ADCYAP1, ADGRB1, ADGRE5, ADGRF5, ADIPOQ, ADRM1, AGR2, AICDA, AIRE, AKAP13, AKAP9, AKR1A1, ALG13, ALOX15, AMPD3, ANK1, ANPEP, APOE,
AR, ARHGEF1, ARHGEF4, ARID4A, ARID5A, ARID5B, ARL4D, ASL, ASXL1, ATM, ATP7B, AVPR1A, B2M, B3GNT6, B4GALT1, B9D1, BACH2, BAG1, BANK1, BAX, BBC3, BBS5, BCL10, BCL11A, BCL11B,
BCL2, BCL2L11, BCL3, BCL6, BCL6B, BCLAF1, BCR, BGLAP, BHLHE40, BIRC3, BLNK, BMAL1, BMF, BST1, BTK, BUB1, C1orf198, C4A, CADM1, CAMP, CARD11, CARTPT, CBFB, CCL13, CCNB2,
CCND3, CCR2, CCR3, CCR4, CCR5, CCR6, CCR7, CCR9, CD19, CD200, CD22, CD247, CD27, CD274, CD300A, CD36, CD3E, CD4, CD40LG, CD48, CD5, CD69, CD7, CD72, CD74,
CD79A, CD79B, CD8A, CDH17, CDH5, CDK5RAP2, CDK6, CDKN1A, CDKN1B, CDKN2A, CDKN2B, CDKN2C, CDS2, CEBPE, CELSR1, CERK, CHD2, CHD7, CHRNA7, CHRNA9, CHST1, CIITA, CISH, CLCA1, CLCN7,
CLDN18, CLEC2D, CLEC4G, CMKLR1, CNN2, CNOT3, COL10A1, CORO1A, CPAP, CR2, CREBBP, CRTAM, CSF1, CSF1R, CTLA4, CTNNB1, CTSE, CTSG, CTSK, CTSV, CXCL6, CXCR2, CXCR4, CXCR5, CYBC1,
CYLD, CYP19A1, CYP1A1, DCC, DCK, DDX27, DEF6, DGKA, DGKZ, DIAPH1, DIDO1, DKK2, DLK1, DLL1, DNMT3B, DOK3, DSG3, DUSP1, DUSP10, DUSP4, E2F1, E2F2, E2F4, EBF1, EGR1,
EIF2B5, ELF4, ELMO1, ELMOD1, EN1, ENTPD7, EPAS1, EPM2A, EPS15, ESR1, ESR2, ETS1, FARP2, FARSA, FAS, FASLG, FBLIM1, FBN1, FBXO7, FCGR2A, FCGR2B, FCMR, FES, FFAR2, FGFR3,
FGG, FLI1, FLNA, FLT3, FLT3LG, FOS, FOSL2, FOXN1, FOXO3, FOXP2, FOXP3, FSHR, FUT4, FZD9, G6PC3, GADD45A, GALNT1, GALR2, GAPT, GATA1, GCNT1, GCNT4, GFI1, GFUS, GGT1,
GHRHR, GIMAP1-GIMAP5, GIMAP6, GNAI2, GNPTAB, GNRH1, GPR15, GPR55, GPR68, GPRC5C, GRAP, GRAP2, GSE1, GSN, HAVCR1, HAX1, HBP1, HCK, HELLS, HLA-A, HLA-DOA, HLA-DQA1, HLA-DQB1, HMGN5, HP1BP3,
HPRT1, HR, HRG, HSD17B11, HSPG2, IAPP, ICAM1, ICOS, ID1, ID3, IDE, IER3, IFI44, IFNAR1, IFNG, IGHM, IGKC, IGLC1, IKZF1, IKZF3, IL10, IL10RB, IL13, IL13RA1, IL15RA,
IL17A, IL17F, IL17RA, IL18, IL2, IL20RB, IL25, IL27RA, IL2RA, IL2RB, IL2RG, IL33R, IL36RN, IL4, IL4R, IL5, IL6ST, IL7R, IL9R, INPP4B, INPP5D, INS, IRAK3, IRF1, IRF2,
IRF4, IRF8, IRS1, ITFG2, ITGAD, ITGAL, ITGAM, ITGB2, ITGB3, ITGB5, ITK, ITPKB, JAK1, JAK2, JAK3, JAM3, KCNJ12, KDM5A, KIT, KITLG, KLF13, KLF15, KLF3, KLHL6, KMT2A,
KMT2E, KRAS, LAG3, LAIR1, LAT, LAT2, LCN2, LCP2, LDHA, LDLR, LECT2, LEP, LEPR, LGALS3, LGALS9B, LGMN, LIF, LIFR, LILRB3, LILRB4, LIMK2, LITAF, LNX1, LRMDA, LRRK1,
LSP1, LTA, LTB, LTBR, LYN, MADCAM1, MAML1, MAN2A1, MAP3K14, MAP4K5, MAPK14, MAPKAPK2, MARK2, MCPH1, MDM4, MECOM, MED18, MEFV, MGAT4B, MIER1, MIR122, MIR150, MIR155, MIR181D, MIR223,
MITF, MMP19, MMP9, MPG, MPO, MPZ, MPZL2, MRC1, MS4A1, MTARC2, MTOR, MTSS1, MTUS1, MUC2, MXD1, MYC, MYL12A, MYO1G, MYSM1, NBEAL2, NCKAP1L, NCOA3, NCOR2, NCR1, NDFIP1,
NEDD4, NEDD4L, NEDD9, NF1, NFATC1, NFATC2, NFE2, NFE2L2, NFIL3, NFKB1, NFKB2, NFKBIA, NFKBIB, NKX2-3, NLRC3, NLRP3, NLRP6, NOD2, NOS2, NPC1, NPM1, NPY1R, NQO1, NQO2, NR1D2,
NRAS, OED, OTUD7B, P2RX5, P2RX7, PAG1, PARP14, PAWR, PAX1, PAX5, PCSK1, PDCD1, PDCD1LG2, PDLIM7, PEDS1, PEX3, PI16, PIK3C2A, PIK3CD, PIK3CG, PILRA, PITX3, PKN1, PKNOX1, PLA2G15,
PLA2G2D, PLAC8, PLAT, PLAU, PLCD1, PLCG2, PLEKHM2, PNP, POLB, POMT1, POSTN, PPIA, PPM1D, PPP5C, PRDM16, PREX1, PRF1, PRKCD, PRKCH, PRKDC, PRMT3, PROX1, PRPSAP2, PRSS50, PTCH2,
PTCRA, PTGDR2, PTGS2, PTPN11, PTPN13, PTPN2, PTPN22, PTPN6, PTPRC, PTPRJ, PTTG1, RABGEF1, RAC2, RAD50, RAF1, RAG1, RAG2, RALB, RASGRP1, RASSF5, RBP1, RC3H1, REG3G, REL, RELA,
RELB, RGS1, RGS13, RGS3, RHBDD3, RHBDF2, RHOH, RIC1, RIGI, RNASE10, RNF168, RORC, RPA1, RRAS, RUNX1, RUNX2, RUVBL2, S1PR1, S1PR2, SACK1G, SAMD9L, SAMSN1, SCARF1, SCTR, SELE,
SELL, SELP, SELPLG, SEMA4D, SEPTIN8, SERPINE1, SETD1A, SETD5, SETDB1, SETMAR, SFTPD, SGMS1, SGPL1, SH2B2, SH2B3, SH2D1A, SH3BP2, SHARPIN, SIAE, SIGLEC1, SIGLEC10, SIGLEC8, SIPA1, SIRT2, SIRT7,
SIT1, SLC29A3, SLC35C1, SLC39A3, SLCO1A2, SMAD3, SMAP1, SMC3, SMPD1, SMS, SOCS1, SOCS3, SOS1, SPHK1, SPHK2, SPI1, SPINK5, SPNS2, SPP1, SPRED1, SPTA1, SQSTM1, SSBP2, ST6GAL1, STAT1,
STEAP4, STK17B, STK4, SUMF1, SUZ12, SYK, SYTL1, TANK, TAP1, TBATA, TBK1, TBX21, TBXT, TCF12, TCF3, TCF4, TCF7, TCIRG1, TESPA1, TET2, TGFB1, TGFBI, TGM2, THBS1, THEMIS,
THRB, TIMD4, TIMMDC1, TIMP1, TIMP2, TIPE2, TLR2, TLR7, TLR8, TLX1, TMC6, TMEM127, TMEM98, TMUB1, TNF, TNFAIP3, TNFRSF10A, TNFRSF11A, TNFRSF11B, TNFRSF13B, TNFRSF21, TNFRSF25, TNFRSF8, TNFSF12, TNFSF13,
TNFSF13B, TNFSF15, TNIP1, TOB2, TOM1L2, TOMM5, TP53BP1, TPP2, TRAF1, TRAF2, TRAF3IP2, TRIB1, TRIB2, TRPV5, TSPAN33, TTC7A, TUSC2, TWSG1, TXNIP, TYROBP, UBE2B, UNC13D, UNC93B1, URI1, USP21,
USP25, USP42, VAV1, VCAM1, VCF1, VCP, VHL, VPREB1, VTCN1, WAS, WDR1, WDR37, WDTC1, XPA, XPNPEP1, XRCC5, XRCC6, ZAP70, ZBTB1, ZBTB46, ZBTB7B, ZC3H12A, ZC3H12D, ZDHHC13, ZEB1,
ZFP36, ZFPM1, ZNF175, ZNF205, ZNF318, ZP1

Link: http://www.informatics.jax.org/searches/Phat.cgi?id=MP:0000218
